Organism: Homo sapiens
Source: Enrichr library Rare Diseases AutoRIF ARCHS4 Predictions
Set type: genes associated with a disease
Resource: https://amp.pharm.mssm.edu/geneshot/

Genes (200):
ABCA2, ABCA8, ABR, AC255361.1, ACAP3, ACSL1, ADD1, AK5, AMPD3, ARHGAP31, ARHGEF11, ARHGEF2, ARL8A, ATN1, ATXN7L3, B4GALT5, BCL2L2, BCL3, CAMKK2, CAMTA2, CARNS1, CDC42BPB, CDK18, CEBPB, CEBPD,
CERCAM, CHMP4B, CIC, CLIP2, COBL, CSRP1, CTIF, CTSF, DAAM2, DBNDD2, DENND5A, DGKZ, DLG4, DNAJB2, DOCK4, DRAM1, ECE1, EHD1, ELL, ENG, EPAS1, EPB41L3, ERMN, FAM163B, FGF1,
FOSL2, FOXO4, FURIN, GABARAPL1, GADD45B, GAS7, GPR37, GPRC5B, GRAMD1A, GRINA, GSN, H6PD, HAPLN2, HCN2, HIPK2, HIVEP2, ICAM1, IER3, IL27, INF2, IRAG1, IRAK2, ITPK1, JCAD, KCNJ9,
KIF13A, KIF1C, KIFC3, KLF9, LAMP1, LGI3, LMTK1, LMTK2, LRRC32, LYNX1, MACF1, MAFK, MAG, MAP3K10, MAPK8IP3, MAPKAPK2, MAPKBP1, MGAT1, MGLL, MICAL2, MINK1, MMP19, MOBP, MOG, MPRIP,
MTMR10, MTURN, MYRF, NACC2, NCOR2, NCS1, NDRG2, NDST1, NFE2L1, NFIC, NINJ1, NPLOC4, NUCB1, OGFR, OGFRL1, OPALIN, OPTN, PAQR6, PDE4DIP, PDGFB, PFKFB3, PHLDB1, PINK1, PIP5K1C, PKD1,
PLEKHB1, PLEKHM2, PLP1, PLXND1, PML, PNPLA6, PPARD, PPP1R12C, PPP1R9B, PPP3R1, PRKCE, PRNP, PTGDS, PTGS2, PTPRB, PXDC1, RAB11FIP5, RALGDS, RAPGEF3, RAPGEF5, RIPK1, RNF19B, RPTOR, SAMD4A, SASH1,
SBF1, SBNO2, SCN1B, SEPTIN4, SIK3, SIRPA, SKI, SMURF1, SOCS3, SOD2, SPHK1, SPSB1, SPTAN1, SPTBN1, SPTBN4, SYNJ2, SYNPO, TACC1, TAOK2, TBC1D2B, TECPR2, TEF, TFE3, TICAM1, TJP2,
TLN1, TMBIM1, TMEM127, TMEM235, TMEM63B, TNFAIP2, TNIP1, TNS2, TNS3, TOLLIP, TOM1, TOM1L2, TP53INP2, TPCN1, TPPP, TRIP10, USP12, VPS13D, WBP2, WDFY3, ZBTB47, ZC3H12A, ZC3H7B, ZCCHC24, ZSWIM8

Gene set: Postural orthostatic tachycardia syndrome
